# PMC6935105-40170 2019 206 MOESM9 ESM.xlsx-HIF1 Down VENN-1175 Elements Included Exclusively In HIF1 Down

Organism: Homo sapiens
Source: Enrichr library Rummagene signatures
Set type: gene sets mined from supplementary tables of open-access papers
Resource: https://rummagene.com/

Labelled down (1092):
DPH6, ALG5, SNRPD1, TACC1, EMC7, NASP, TPD52L1, RSRC1, PSAT1, USF1, SACS, EIF4E, RHEB, MRPS28, NAA10, DBN1, MPZL1, RAD54L, SRSF3, ECD, SMIM12, ATP6V0A2, LRP8, TGFBRAP1, ATP23,
NDUFS7, TIMM23, POLR2J3, CSTF3, NCAPH2, MDK, GINS2, PLCB2, BAMBI, CCT5, COTL1, CDKN3, DEF8, PLK1, UCHL3, SCML2, PLAU, EXOSC2, CCNE2, GAR1, HDGFL3, XRCC3, TOP2A, UTP14C, PSMC5,
PPHLN1, TRAPPC13, RFC3, GFM2, WDR4, PUS3, ASTE1, USB1, ZWILCH, BOP1, ALYREF, SLC35B1, ADCY3, GINS3, CDC7, TAF1, DLX1, URB2, RABEP1, HAUS7, ZMYND19, LEF1, MRPL1, SOX18, HNRNPA2B1,
KIFBP, RFC4, AUNIP, LLPH, BTBD10, MRPL36, MTHFD1, BZW1, TDP2, NAA38, DHCR7, ELOF1, H4C8, NUP88, ATG3, HROB, MRPL4, NDUFAF5, EEF2KMT, TMEM168, YRDC, TNFRSF8, TPX2, PCYT2, ARHGAP9,
CCND1, DLGAP5, RPS6KA1, LSM5, SRPRB, CHPT1, PXMP2, DDX5, DOCK11, UTP6, INTS15, FANCB, GSKIP, PRR3, SPTSSA, RARA, UTP15, TRAPPC4, DCAF13, HACD3, MCM3, DCTPP1, LSM1, GGCT, IRF1,
WSB2, CKS2, H2AZ1, TSR3, UBE2T, KIF2C, TUBG1, TOMM40L, TMEM175, ZNF385A, ASF1A, NUDT5, EIF4G1, TUBD1, SLC38A5, MCM6, CCT3, ANLN, CKAP5, PSMA3, MRPL30, ATIC, NFKBIB, SDAD1, PAGR1,
UBE2J2, TBC1D31, IFITM2, PSME2, BAK1, KIF5B, VGF, DCTN6, FXYD5, ISG15, MCM10, DHX33, CEP55, TMEM161B, NDUFAF6, TNFRSF10B, EXO1, THUMPD1, HNRNPM, GET4, CENPK, LRRC40, HACD2, BRI3BP, TOR1B,
RECQL, PDZD8, TYW2, H3-5, PRNP, VKORC1L1, H4C1, CBX6, SIVA1, ANAPC13, SMIM11, COQ3, NDUFAF4, HNRNPCL1, UBLCP1, CCNB1, TRAPPC8, TRPV2, GLIPR2, RPUSD2, MAPKAP1, RIOK1, AP1B1, MRPL41, SLC52A2,
GPS2, TAF9B, WDR12, CTSC, PRELID3A, VRK1, IFITM1, MCAT, ZDHHC13, IGFLR1, H1-10, TAF1A, USP14, PON2, PQBP1, TTI1, CDT1, MGAT4B, DOHH, CSNK2A3, TEDC2, FBXW7, DIAPH3, MRPL21, MAT2B,
GPHRA, TIPIN, CGRRF1, NOPCHAP1, SFPQ, KBTBD4, COX7B, LZTFL1, UVRAG, H4C16, KIF20B, SMN1, ORC5, BOLA2, FH, CCSER2, NOAZFP, TROAP, CBX2, APOBEC3H, SLC35F2, ZDHHC16, PRPS1, CDR2L, TIMM17B,
PFAS, ANTKMT, ACLY, TNPO1, RPL13, ACOT9, WDCP, SP4, STMN1, ROCK1, PSMB6, ASF1B, NOP2, TIMM10, RHOQ, CSNK1G3, PRR13, MPC1, DNAJC2, MCOLN1, XRCC5, POC1A, DHX36, RBM25, SMC3,
RRP9, CAMKMT, EXOSC4, MAPK12, DOLPP1, STARD3, AGTRAP, MND1, GPHRB, TMEM128, CDCA2, UBAP2, MEAF6, ACTN1, HNRNPA1, GNL3L, KLHL18, MCRS1, TMEM243, CIAO1, KIF14, SUV39H1, KLHL5, MTFR1, RCC2,
TUSC2, KISS1R, HSD17B10, NUDT1, SLC25A44, NAF1, ACAT2, EEF1B2, TNFRSF10D, RABGGTB, ITGAV, ANAPC7, SAR1B, PARPBP, NDE1, TRMT10A, MCTS1, HSP90AA1, MTDH, DPAGT1, GOT1, PDCD2L, NT5DC3, TNFRSF10C, ASB3,
TMEM33, ABCF2-H2BK1, IKZF5, ACSL1, H4C5, UTP14A, SLC71A2, NPM3, COQ10B, UQCR11, SMCO4, EMC6, DYNLL2, SRSF10, DBR1, TSSC4, HMGB1, H4C3, CSTF2T, SCO1, TMTC3, CEBPG, NDUFAB1, ODC1, EML4,
C1QBP, SNRNP48, SRP19, CHORDC1, ARMC6, RRP15, STK26, RPL39L, HMGCS1, UQCR10, MPLKIP, TIMM22, AZIN1, HNRNPC, GOLIM4, TCHP, FAM111A, PSMD11, KIF18A, ABCF2, TMX2, ADAT1, YWHAE, SLC2A8, TNPO2,
APMAP, YAE1, MPST, MSL3, FANCD2, RCE1, MYO19, GRPEL2, CDC25B, BAZ1A, SGTA, ZBTB45, HNRNPA1L3, HIGD1A, TMEM70, RHNO1, ERGIC2, SEH1L, DUS1L, TACC3, RPUSD1, PRPF40A, DNAJB14, RPF1, NOC4L,
NADK, UQCRFS1, DNAAF2, MINPP1, APOBEC3B, IDH1, MILR1, PYGB, RBBP5, DDX11, KLHL23, RPS15, LSG1, PIP4K2A, LRFN4, FAIM, BMP2K, HCCS, IRF2BPL, NOP16, PSME3, RPS26P11, NIP7, DNAJC12, RMC1,
SLC52A1, MAGOH, TEAD4, CDC42SE1, DDX11L8, POLR2B, RAP1B, PPIL1, TSLIG3A, DNAJA1, PIGK, SF3B1, UBE2J1, SLC35C1, RTCB, HIKESHI, QTRT2, WDR77, NFE2L2, RAB23, SLC38A1, UTP3, RRS1, ZNF322, GMFB,
CBS, HNRNPA0, H4C15, HYAL2, H4C13, INTS12, RNPS1, ATPSCKMT, TRAPPC3, FAM177A1, SUCLA2, FOXM1, TNFRSF1B, SRSF7, MCM4, CYB5B, DOLK, YEATS4, SRPK1, MSH6, PTRH1, ACSS2, TFAM, HNRNPH3, INTS6L,
GPR180, INCENP, HEMGN, NFKBIE, GRK6, DDX19A, SF3A1, SUMO1, PRR11, CLIC4, GPR75-ASB3, GINS4, LSM2, HOXB5, KPNA2, CISD1, UBL5, TMED5, EXOSC1, CDC20, HYCC2, DNMT3B, ISCU, TRMT10C, FTSJ3,
LIN28B, GLA, CPSF2, UHRF1, RBBP7, MLKL, ATP1B3, GTF2H2C, PHKB, APTX, LPCAT3, NAT9, CDCA4, POLA2, TMEM177, CCNF, HES6, MSH2, CCNQ, COA6, TAF5, PRELID1, SERF1B, SETD4, MRPL52,
USP39, ZMPSTE24, PLSCR1, RUMY3, SLC19A1, SELENOS, FBXL6, UBP1, APOBEC3D, MON1B, IFRD2, VPS29, BNIP1, ERH, SLIRP, HSPBP1, TCERG1, MYCBP2, RGS19, CCDC18, LIAS, ATRIP, NOL6, STRBP, SKA1,
SIRT7, CPNE1, IPO5, BOLA2B, LMO4, GTPBP8, AMD1, LRR1, SAE1, PRPS2, TCP1, SLC35H1, PSMD1, FRAT2, GTF2H2C_2, UBE2D2, PRKAR2A, UBE2G1, PKP4, KGD4, SELENOI, LPCAT4, DHRS3, XBP1, RRP12,
ANKRD13D, FAM86B1, SON, SH2B3, BCCIP, SEPHS1, GNPDA1, NEK2, H4C2, DDIAS, PPP2CA, PLGRKT, NRROS, RUSC1, H4C4, CTDSPL, CCDC124, RIPOR1, ESRRA, TPM4, SCLT1, NDC1, HAGHL, RRP7BP, CD44,
HNRNPDL, PPM1G, CTPS1, NUP98, BANF1, GTPBP3, KRR1, TAP1, PBDC1, OIP5, RPP40, JMJD4, CHAF1B, LITAF, CENPN, TIAL1, AMHR2, RRP36, RBM14, GIPC1, POLR1C, RBM12, WAPL, TRNT1, PRKX,
RTN4IP1, NIBAN1, CENPO, SNRNP25, CCZ1, CCND2, RAP1BL, CHCHD10, MRPS18C, POLR2J2, CENPA, SNRNP40, DPH2, POGLUT1, NDUFS3, RPL6, PRPF38B, KMT5A, TIMM44, GLRX2, DDX10, ACOT7, PHB1, PAK1IP1, GCSH,
RWDD4, PIMREG, DDX21, CDK2, SLC1A5, CDKN2AIP, PDLIM5, HNRNPU, PSMC3, IMPA1, INTS9, GTSE1, RIOX1, CDK5RAP1, AIFM1, ALDH1B1, SPC25, CD24, SAPCD2, NCAPD3, CAPG, KIF23, YWHAB, RAD21, NAA15,
TMX4, BID, HSPA14, CBL, CRK, ANKRD28, NCAPG, NTMT1, RPL29, HNRNPCL2, ACYP1, MAP3K14, PSMA5, PRIMPOL, ELOC, NFIC, ATAD2, RSU1, NDRG2, IDH3A, CHST10, MAPK9, DARS2, GART, KLC1,
EMG1, CDC45, ATP5MC2, MRPL38, NAT1, NDUFS8, CDC25A, SKA2, RAD1, E2F2, AGFG1, MICA, CENPW, CHUK, ACTR1A, CACYBP, ZBTB24, RANGAP1, RUMY4, DCPH1, TUBA3C, SIMC1, HSP90AA4P, RAD51AP1, SYNJ1,
VHL, RPS6KB1, H4C9, PTPN11, PUM3, ADH5, CCNA2, KIF11, UQCC2, CCNH, TLE4, DEPDC1, CPVL, SLC38A6, BAG4, SOCS5, HOXB4, AURKB, PRIM2, DHRS7B, SLC39A14, TOB1, LSM8, BUB1B, ATP6V0B,
MID1IP1, TMEM126B, FLAD1, MIS18A, RDH10, HAUS8, GFOD1, PPP2R5D, DDX28, ZNF142, DFFA, FAM86B2, PTP4A3, TSLIG1, CEBPZ, RUMY1, TESC, CTAG1B, PGP, ZFP36L1, CTU1, RCN2, GRWD1, PAK2, UTP23,
APOBEC3F, PIGW, NAA50, CCZ1B, SBDS, UTP4, PAXX, RBM14-RBM4, WDR74, ISG20L2, APOBEC3G, AP5M1, CTCFL, PABIR1, MLLT11, CHEK1, MASTL, CKS1B, TIPRL, TPRKB, TMEM192, ATAD1, NGRN, HNRNPD, RIPK2,
MTA2, RFWD3, SMC6, ETF1, VCPKMT, MARS2, IL27RA, PRIM1, PROSER1, DR1, SPC24, TOMM5, ICE1, TFDP3, SCAMP3, LSM12, ZBTB39, ZDHHC6, GNAQ, NUCLEOLIN, CASP6, SLC5A6, CLEC2D, ZBTB2, TAF1L,
HNRNPAB, ZMAT3, PHF5A, HMGXB4, POLR1F, GOT2, CHAMP1, KIAA0586, EIF2S1, CCT4, TSPAN13, SLC7A1, TSEN15, CSNK2A1, TFDP1, ABCE1, RAB3IL1, SPRTN, CRY1, PPRC1, KAT8, TTL, DBI, METTL21A, VPS26A,
CALML4, ZNF706, MTCL2, WDR75, EXOSC8, MRPS21, SMAGP, ZNF35, NQO1, MTOR, NEDD4, EMC4, ZWINT, ARPC5L, TIMM23B, ZNF398, RENBP, CDC50A, SLC10A7, OAS1, LTV1, ALB, ILF2, KNSTRN, H3-3A,
ALDH1A1, IL13RA1, NEMF, WDR46, CINP, HSPA8, POLR2J, RPS26, NUBP2, DDX39A, RACGAP1, RRP7A, CRACR2B, PUS1, TIMELESS, TLNRD1, RBPMS2, GON7, R3HDM1, VBP1, BRCA1, DICER1, MRM2, CACTIN, ATP11C,
NAT2, TOR3A, CCNC, SMC4, ZNF467, RBM28, SPAST, RUVBL1, TMEM11, RAB5IF, RINT1, PDSS1, NGDN, CWC22, GNA12, DAB2, BCL2L12, BCS1L, PSMA2, GYG1, SF3B4, MRTO4, H4C14, AHSA1, OSGIN2,
CTAG1A, COA7, SKA3, NEMP1, MCL1, GMNN, CENPE, SNRPD3, PBK, LSM6, MED4, CTDNEP1, DTL, KIF4A, INIP, HSPA4, PLEKHF1, HOXB2, FASTKD2, ICMT, NAA16, ZFP69, SUCLG1, NUP205, MICB,
PRMT1, TADA1, GTF2A2, KIF4B, DSCC1, GEMIN6, CSE1L, PASK, MSMO1, SRFBP1, CMSS1, ATP6V0E2, AIF1, BRMS1, CBFB, ITPR3, ELMO2, MTFR2, SMN2, CCDC138, SPDL1, PGAM5, RFX5, NOP56, ARMC1,
DDX12P, MRPL49, RUMY2, STIL, OBI1, CCDC28B, CDC123, NDUFA9, SNRPB, MIIP, EBP, MELK, MAEA, LNPEP, TMEM97, UBA3, ZDHHC2, CORO1B, PCK2, PIP4P2, MRPL18, CENPF, COPS3, PAXBP1, H4C12,
CMC2, TEX30, SPTLC1, CENPL, TTLL4, ATP5MC3, GTF2H2, WTAP, IPO11, DCAF17, CD47, TNFRSF10A, PRKDC, HSPH1, RUFY3, FOXRED1, RPP38, CCNE1, MGST1, PSMB3, PREB, IFITM3, NUDC, H4C6, HEATR3,
PCNA, TPMT, NUDT9, NUSAP1, TMEM158, CARD9, DNAJB12, CENPQ, UQCRB, METRNL, AK1, RO60, ORC6, RNF34, MRPL20, HNRNPA1L2, RPL8, APH1A, TXNRD1, AEN, MAP7D1, PEA15, TYW3, MRPL47, RPS7,
HNRNPCL4, RNASEH1, GPATCH4, TOPBP1, STRAP, SAC3D1, LARP4, PPP2CB, ERCC6L, ETV6, PHAX, PSME3IP1, MRPL34, UQCRFS1P1, MALSU1, HRAS, SERF1A, PRKY, TMEM50A, TMPO, AGPAT2, HK1, LIN52, HEATR1, SLC7A6,
ECT2, SNRK, LSM3, TUBA3D, ILKAP, NSUN2, TRIP13, CTBP1, AGAP3, NDUFB2, H4C11, PCLAF, XPO4, RBBP4, SLF1, LRCH4, BTG3

Study: PMC6935105
